GO term: riboflavin binding
Species: Escherichia coli K-12
Database: Gene Ontology annotations
Description: Binding to riboflavin.
Identifier: GO:1902444
Parent terms: is a anion binding; is a heterocyclic compound binding
Aspect: molecular function
Evidence codes: IDA direct assay

Genes annotated directly (1):
- pdxH (pyridoxine/pyridoxamine 5'-phosphate oxidase): enables, IDA PMID:15858270
